microRNA set: positive regulation of cardiac ventricle development (GO:1904414)
Species: Homo sapiens
Database: miEAA, GO Annotations indirect mature

microRNAs (108):
hsa-miR-92a-3p, hsa-miR-34a-3p, hsa-miR-26b-5p, hsa-miR-885-3p, hsa-miR-6742-3p, hsa-miR-548l, hsa-miR-619-5p, hsa-miR-6750-5p, hsa-miR-377-5p, hsa-miR-6851-5p, hsa-miR-1281, hsa-miR-3616-5p, hsa-miR-8485, hsa-miR-6733-5p, hsa-miR-6727-3p, hsa-miR-4713-3p, hsa-miR-3140-3p, hsa-miR-6832-3p, hsa-miR-1237-3p, hsa-miR-190a-3p, hsa-miR-656-3p, hsa-miR-7847-3p, hsa-miR-367-3p, hsa-miR-8080, hsa-miR-1297,
hsa-miR-6890-3p, hsa-miR-5006-3p, hsa-miR-6739-5p, hsa-miR-499a-3p, hsa-miR-139-3p, hsa-miR-6822-5p, hsa-miR-1277-5p, hsa-miR-1197, hsa-miR-623, hsa-miR-1264, hsa-miR-4772-3p, hsa-miR-204-5p, hsa-miR-1253, hsa-miR-574-5p, hsa-miR-1976, hsa-miR-431-5p, hsa-miR-511-3p, hsa-miR-26a-5p, hsa-miR-92b-3p, hsa-miR-4279, hsa-miR-769-3p, hsa-miR-6867-5p, hsa-miR-363-3p, hsa-miR-5584-5p, hsa-miR-203a-3p,
hsa-miR-6787-3p, hsa-miR-3192-3p, hsa-miR-1343-3p, hsa-miR-4485-5p, hsa-miR-34c-3p, hsa-miR-510-3p, hsa-miR-766-5p, hsa-miR-6134, hsa-miR-8055, hsa-miR-548az-5p, hsa-miR-765, hsa-miR-25-3p, hsa-miR-3153, hsa-miR-23a-5p, hsa-miR-1304-3p, hsa-miR-6086, hsa-miR-5585-3p, hsa-miR-4465, hsa-miR-5011-5p, hsa-miR-660-3p, hsa-miR-548t-5p, hsa-miR-4762-3p, hsa-miR-4695-3p, hsa-miR-4521, hsa-miR-4722-3p,
hsa-miR-32-5p, hsa-miR-211-5p, hsa-miR-5692a, hsa-miR-6880-5p, hsa-miR-638, hsa-miR-6770-5p, hsa-miR-3920, hsa-miR-455-3p, hsa-miR-548n, hsa-miR-223-5p, hsa-miR-1247-3p, hsa-miR-6816-3p, hsa-miR-23b-5p, hsa-miR-4755-5p, hsa-miR-6736-3p, hsa-miR-499b-3p, hsa-miR-6783-3p, hsa-miR-450b-3p, hsa-miR-124-3p, hsa-miR-302f, hsa-miR-6829-3p, hsa-miR-9500, hsa-miR-573, hsa-miR-6747-3p, hsa-miR-6506-5p,
hsa-miR-3689d, hsa-miR-8062, hsa-miR-6791-3p, hsa-miR-6513-3p, hsa-miR-6852-5p, hsa-miR-6802-3p, hsa-miR-29a-5p, hsa-miR-580-3p
